TLCD3A (Homo sapiens): relations recorded in curated interaction databases

TLCD3A interacts with ABCF3 (BioGRID) [PMID 33961781]; ACVR2A (BioGRID) [PMID 33961781]; ADCY3 (BioGRID) [PMID 33961781]; AMFR (BioGRID) [PMID 33961781]; ANKLE2 (BioGRID) [PMID 33961781]; ARMC6 (BioGRID) [PMID 33961781]; ATAD1 (BioGRID) [PMID 33961781]; ATP13A3 (BioGRID) [PMID 33961781]; CRYL1 (BioGRID) [PMID 27684187]; CYP51A1 (BioGRID) [PMID 33961781]; DCAKD (BioGRID) [PMID 33961781]; FKBP8 (BioGRID) [PMID 33961781]; GGT7 (HPRD) [PMID 12270127]; GPAT2 (BioGRID) [PMID 33961781]; MAPK4 (IntAct/BioGRID) [PMID 23602568]; OXSR1 (BioGRID) [PMID 33961781]; PBXIP1 (BioGRID) [PMID 33961781]; PEX5 (BioGRID) [PMID 33961781]; PKMYT1 (BioGRID) [PMID 33961781]; PRKAG1 (BioGRID) [PMID 31900314]; RETSAT (BioGRID) [PMID 33961781]; SGCA (BioGRID) [PMID 33961781]; SLC12A7 (BioGRID) [PMID 33961781]; SLC27A3 (BioGRID) [PMID 33961781]; SLC3A2 (BioGRID/HPRD) [PMID 12270127].
TLCD3A interacts with SMPD4 (BioGRID) [PMID 33961781]; SPECC1L (BioGRID) [PMID 33961781]; SYVN1 (BioGRID) [PMID 33961781]; TAP1 (BioGRID) [PMID 33961781]; TMEM259 (BioGRID) [PMID 33961781]; TOR3A (BioGRID) [PMID 33961781]; TRIM66 (BioGRID) [PMID 31753913]; TYW1 (BioGRID) [PMID 33961781]; UBQLN2 (BioGRID) [PMID 33961781]; VRK2 (BioGRID) [PMID 33961781].